GO term: CH domain binding
Species: Mus musculus
Database: Gene Ontology annotations
Description: Binding to a calponin homology protein domain, a domain of 100 residues that occurs in signaling and cytoskeletal proteins.
Identifier: GO:0051401
Synonyms: calponin homology domain binding
Parent terms: is a protein domain specific binding
Aspect: molecular function
Evidence codes: IPI physical interaction

Genes annotated directly (1):
- Smtnl1 (smoothelin-like 1): enables, IPI with Smtnl1 PMID:22424482
